GO term: mammillothalamic axonal tract development
Species: Xenopus tropicalis
Database: Gene Ontology annotations
Description: The progression of the mammillothalamic axonal tract, from its formation to the mature structure. The mammillothalamic tract is the collection of axons that connects the two major subdivisions of the diencephalon (hypothalamus and thalamus) and closes the diencephalic circuit.
Identifier: GO:0061374
Parent terms: is a animal gross anatomical part developmental process; part of mammillary axonal complex development
Aspect: biological process
Evidence codes: ISS sequence or structural similarity

Genes annotated directly (1):
- foxb1 (forkhead box B1): acts upstream of or within, ISS
